Respiratory secretory cell, Olfactory neuroepithelium
Homo sapiens, CellMarker 2.0

Papers: Single cell analysis of olfactory neurogenesis and differentiation in adult humans. Nature neuroscience 2020 (PMID 32066986)
Tissue: Olfactory neuroepithelium
Condition: normal

Marker genes (3):
- MUC5AC (mucin 5AC, oligomeric mucus/gel-forming): reported as MUC5; experiment (PMID 32066986)
- TFF3 (trefoil factor 3): experiment (PMID 32066986)
- CYP4B1 (cytochrome P450 family 4 subfamily B member 1): experiment (PMID 32066986)
